Hydatidiform mole
Homo sapiens, Enrichr library Rare Diseases GeneRIF Gene Lists

Set type: genes associated with a disease
Resource: https://www.ncbi.nlm.nih.gov/gene/about-generif

Genes (110):
- ABCB5 (ATP binding cassette subfamily B member 5)
- ACKR2 (atypical chemokine receptor 2)
- ADA (adenosine deaminase)
- ADAM12 (ADAM metallopeptidase domain 12)
- ADAMTS4 (ADAM metallopeptidase with thrombospondin type 1 motif 4)
- ADAMTS5 (ADAM metallopeptidase with thrombospondin type 1 motif 5)
- AKT1 (AKT serine/threonine kinase 1)
- ANG (angiogenin)
- ASCL2 (achaete-scute family bHLH transcription factor 2)
- BCL2 (BCL2 apoptosis regulator)
- BCL2A1 (BCL2 related protein A1)
- BDNF (brain derived neurotrophic factor)
- BGN (biglycan)
- CAT (catalase)
- CD44 (CD44 molecule (IN blood group))
- CDH1 (cadherin 1)
- CDKN1B (cyclin dependent kinase inhibitor 1B)
- CDKN1C (cyclin dependent kinase inhibitor 1C)
- CDKN2A (cyclin dependent kinase inhibitor 2A)
- CGB3 (chorionic gonadotropin subunit beta 3)
- CLDN1 (claudin 1)
- CLDN4 (claudin 4)
- CRP (C-reactive protein)
- CTLA4 (cytotoxic T-lymphocyte associated protein 4)
- CTNNA3 (catenin alpha 3)
- DCN (decorin)
- EBAG9 (estrogen receptor binding site associated antigen 9)
- EGFR (epidermal growth factor receptor)
- EPO (erythropoietin)
- EPOR (erythropoietin receptor)
- ERBB2 (erb-b2 receptor tyrosine kinase 2)
- ERBB4 (erb-b2 receptor tyrosine kinase 4)
- ERV3-1 (endogenous retrovirus group 3 member 1, envelope)
- ERVFRD-1 (endogenous retrovirus group FRD member 1, envelope)
- ERVW-1 (endogenous retrovirus group W member 1, envelope)
- FAS (Fas cell surface death receptor)
- FASLG (Fas ligand)
- FASN (fatty acid synthase)
- FLT1 (fms related receptor tyrosine kinase 1)
- FTL (ferritin light chain)
- FUT4 (fucosyltransferase 4)
- GATA3 (GATA binding protein 3)
- GKN1 (gastrokine 1)
- HMOX2 (heme oxygenase 2)
- HPSE (heparanase)
- HSPA5 (heat shock protein family A (Hsp70) member 5)
- HTRA1 (HtrA serine peptidase 1)
- HYMAI (hydatidiform mole associated and imprinted)
- ID1 (inhibitor of DNA binding 1)
- IDO1 (indoleamine 2,3-dioxygenase 1)
- IGF2 (insulin like growth factor 2)
- IGF2BP3 (insulin like growth factor 2 mRNA binding protein 3)
- IGFBP1 (insulin like growth factor binding protein 1)
- IL18 (interleukin 18)
- INHA (inhibin subunit alpha)
- INSR (insulin receptor)
- ITGB1 (integrin subunit beta 1)
- KHDC3L (KH domain containing 3 like, subcortical maternal complex member)
- KIF7 (kinesin family member 7)
- KIT (KIT proto-oncogene, receptor tyrosine kinase)
- LAMP2 (lysosome associated membrane protein 2)
- LEPQTL1 (Leptin, serum levels of)
- LEPR (leptin receptor)
- MAPK14 (mitogen-activated protein kinase 14)
- MGAT4A (alpha-1,3-mannosyl-glycoprotein 4-beta-N-acetylglucosaminyltransferase A)
- MIR21 (microRNA 21)
- MIR517A (microRNA 517a)
- MIR517B (microRNA 517b)
- MIR518B (microRNA 518b)
- MKI67 (marker of proliferation Ki-67)
- MMP2 (matrix metallopeptidase 2)
- MYC (MYC proto-oncogene, bHLH transcription factor)
- NANOG (Nanog homeobox)
- NLRP2 (NLR family pyrin domain containing 2)
- NLRP5 (NLR family pyrin domain containing 5)
- NLRP7 (NLR family pyrin domain containing 7)
- NME1 (NME/NM23 nucleoside diphosphate kinase 1)
- NOS3 (nitric oxide synthase 3)
- NTRK2 (neurotrophic receptor tyrosine kinase 2)
- PAEP (progestagen associated endometrial protein)
- PAK1 (p21 (RAC1) activated kinase 1)
- PARK7 (Parkinsonism associated deglycase)
- PCBP1 (poly(rC) binding protein 1)
- PDCD1 (programmed cell death 1)
- PGF (placental growth factor)
- PIBF1 (progesterone immunomodulatory binding factor 1)
- PLAGL1 (PLAG1 like zinc finger 1)
- PPARG (peroxisome proliferator activated receptor gamma)
- PPM1A (protein phosphatase, Mg2+/Mn2+ dependent 1A)
- PPP1R13B (protein phosphatase 1 regulatory subunit 13B)
- PSCA (prostate stem cell antigen)
- PSMB9 (proteasome 20S subunit beta 9)
- PTEN (phosphatase and tensin homolog)
- REL (REL proto-oncogene, NF-kB subunit)
- SERPINB9 (serpin family B member 9)
- SMAD3 (SMAD family member 3)
- SNAI2 (snail family transcriptional repressor 2)
- SOX2 (SRY-box transcription factor 2)
- SRGAP2 (SLIT-ROBO Rho GTPase activating protein 2)
- STAT3 (signal transducer and activator of transcription 3)
- STAT5A (signal transducer and activator of transcription 5A)
- TGFB1 (transforming growth factor beta 1)
- TIMP2 (TIMP metallopeptidase inhibitor 2)
- TJP1 (tight junction protein 1)
- TP53 (tumor protein p53)
- TWIST1 (twist family bHLH transcription factor 1)
- VEGFA (vascular endothelial growth factor A)
- WNT11 (Wnt family member 11)
- ZBTB16 (zinc finger and BTB domain containing 16)
- ZEB1 (zinc finger E-box binding homeobox 1)
